# PMC10996278__F5

Organism: Homo sapiens
Source: Harmonizome dataset PFOCR Pathway Figure Associations 2024
Set type: pathway
Association: protein-pathway associations extracted from figures in published literature
Measurement: association by literature curation

Major TCR signalling pathways (Pathway Figure Optical Character Recognition, )

Genes (27):
ITK, CUL5, PLCG1, RNF7, GRB2, DGKZ, SOCS1, LCK, JUN, VAV1, FYN, RELA, DGKA, CD247, MALT1, SLA2, FOS, LAT, RHOH, CBLB, DUSP6, UBASH3A, CD5, PTPN6, CDC42,
BCL10, ZAP70

Study: PMC10996278
Link: https://pfocr.wikipathways.org/figures/PMC10996278__F5.html
